Organism: Rattus norvegicus
Source: Rat Genome Database disease ontology annotations
Evidence codes: ISO sequence orthology

Genes annotated directly (3):
- Mecp2 (methyl CpG binding protein 2): ISO from ClinVar PMID:11283202
- Smc1a (structural maintenance of chromosomes 1A): ISO from ClinVar PMID:25741868
- Cdkl5 (cyclin-dependent kinase-like 5): ISO from ClinVar PMID:15492925

Disease: Rett Syndrome, Atypical
Identifier: DOID:9001325
Parent terms: is a Rett syndrome
